microRNA set: acetylcholine catabolic process (GO:0006581)
Species: Homo sapiens
Database: miEAA, GO Annotations indirect mature

microRNAs (4):
- hsa-miR-335-5p
- hsa-miR-212-3p
- hsa-miR-124-5p
- hsa-miR-26b-5p
